FOXH1 (forkhead box H1)
Homo sapiens, ChEA3 tissue library, colon

Content: genes co-expressed with the factor in samples of this tissue

Co-expressed genes (300):
AK1, CRYBB2, C19orf18, AC079781.7, RP11-734C14.2, MROH3P, TMEM89, CAPN12, AP003419.11, HSD17B3, FAM156B, SMIM5, WASH7P, CENPT, AC255093.2, MYL5, ANO9, UQCC2, NHERF4, CDK5RAP3, RP13-104F24.3, LENG9, SPRN, CYP4F60P, WASHC1,
CAPN8, ALS2CL, CHKB, LDLRAD2, CRYBB3, CPT1B, AL513523.1, AL513523.2, FO538757.1, UPK3BL1, BAIAP2L2, CYP4F25P, AP000347.4, SIRT6, SPIRE2, PILRB, CRYGS, PHKG2, NPIPB7, ME3, WASH6P, RP11-552F3.12, NPFF, RP11-927P21.8, RP11-1060J15.5,
SULT1A2, GIPR, CYP4F33P, RP11-777B9.5, RCN3, KRTAP5-10, AC010153.3, RP11-467L13.4, GGA1, NPIPB15, RP4-635E18.9, RP11-336A10.7, USP9YP22, MST1P2, RP11-352E6.2, SLC45A2, ULK3, CTD-2583A14.11, MOGAT3, POLR2H, MTND1P23, ZNF692, ENPP7P11, ARR3, WASH2P,
CCHCR1, RBM6, RP11-510N19.2, DMAP1, TP53I3, TRPV3, CLEC18B, GBA1LP, MTND2P28, CYP2D7, CDHR1, MICAL1, PSME3IP1, URGCP, NADSYN1, RAD9A, LTK, H2BC2P, RP11-927P21.11, NDUFA3P4, MTND1P31, DCST2, MUTYH, TMEM74B, ZNF513,
STAP2, MST1L, TRIM31, EPS8L2, HDHD3, MTND4P12, ARFGAP1, RP1-37N7.5, LYSMD4, CLEC18A, RPS23P6, CCDC17, COQ4, FAM193B, TBC1D3L, LUC7L, PHLDB3, HOXB5, TMEM44, RAB24, KRTAP5-5, TEN1-CDK3, PMM1, EPS8L3, KLKB1,
CRIPAK, BMS1P13, TAFAZZIN, SLC33A2, TBC1D3D, ARHGEF2, RP11-479A21.1, ZDHHC11, CDRT4, ZGLP1, BEST4, RBM5, HNRNPKP5, ZNF700, ABCC5, RASSF7, VPS9D1, CYP4F12, DACT2, CHKB-CPT1B, CLK2, FHIP1B, COG4, AIFM3, PARP12,
LGALS9C, FGFR3, ARL16, SH3GLB2, EPS8L1, CHAD, RP11-404E12.1, PLXNB1, RAB26, EIF4EBP3, CHKA, NPIPA3, GSDMB, RPL23AP88, IGSF9, RP11-392E22.9, EMC9, AC006539.6, IRF3, PLA2G4B, ACADVL, FAM3A, EXOC3L4, VIPR1, PTPN18,
RP4-798A17.5, SLC66A1, ERN2, NSUN5P2, PHYKPL, MSH5-SAPCD1, LGALS9B, LAMTOR4, CCS, INTS11, SLC17A1, NEK3, SLC29A2, RAB17, SMPD2, ECHDC2, VSIG2, ATG4D, SCNN1A, CAPZA3, HOXA5, CYP3A5, MTRNR2L4, AC079741.2, KRT12,
CRIP1, TRAPPC14, SLC26A6, CDHR2, DNAJC4, RAPGEFL1, RP1-13D10.3, MLPH, COMTD1, EGFL8, TEX29, FCRL4, CTD-2027I19.2, SELENOO, RP11-1113L8.6, SIRAL2, TNFSF12-TNFSF13, ZFYVE19, ARRDC2, SIRT3, AVIL, ANKDD1A, FBLIM1, MYO15B, GUCA2B,
GUCA2A, GDPD3, MAN2C1, NIT1, RPL39P40, ANAPC4, D2HGDH, ZBTB48, TNFSF11, PRKCZ, MST1R, AMY2B, DRICH1, ZACN, AC106901.1, CACNB1, CCNL2, SH3GL1P3, MIGA2, BMP1, BP-2168N6.3, OR1S1, CDK10, WDR13, RP3-395C13.1,
POLL, PRR14, SLC25A28, ZNF444, TMEM219, GGTLC3, SAP30BP, ARHGAP8, POU5F1, TRPC6P1, OFD1, ITFG2, TRPM5, PPIL2, RP11-298I3.5, CH507-9B2.9, MTATP6P1, ASPG, POLR3GP1, CH17-5A7.1, LYG1, EGLN2, CCDC162P, ERCC5, KRT15,
SERPINB6, RP11-34H11.6, B4GALNT3, TBC1D3E, ZNF600, SLC23A3, PIGZ, AC024937.6, RP11-324F21.1, STAT6, BPY2, BPY2B, BPY2C, SH2D6, DUOXA1, LRIT2, RP11-758I14.3, ATG4B, APBB3, RP11-159D12.5, AP4B1, C6orf136, CCL23, HCN3, WHR1
